EPHA4 human kinase ARCHS4 coexpression
Homo sapiens, Enrichr library ARCHS4 Kinases Coexp

Set type: genes whose expression correlates most with the named gene across public RNA-seq samples
Resource: http://amp.pharm.mssm.edu/archs4

Genes (299):
MRTFB RBFOX1 OTX2 ZNF638 CBX5 LRCH2 ERLEC1P1 PHF24 JAKMIP2 GSTA4 ZNF292 KIDINS220 SHPRH RBMX SOX11 DCLK1 USP11 FZD3 RP11-384B12.3 PFN2 DPYSL2 NCAM1 TUB B4GAT1 COL4A6
ENC1 CDK5R1 OPCML VSNL1 CTNND2 ZNF254 RP3-403A15.5 RP4-682E18.1 NDST4 ATRX CEP170 PAK5 SYNJ1 INPP5F CAPN6 DLGAP1 DMRTA1 RBFOX2 TMOD2 RP11-397G17.1 ADCY1 PCDHB2 KCNA2 CREB1 CELSR2
LGI1 PIK3R3 UGGT2 MPPED2 ZNF730 FAT3 MACROH2A2 RGS7BP DNM1 DLK1 NECAB1 PSD3 ZIC4 DDX3P1 MAGED4B TMSB15A SETBP1 KIF1A MAP1B CSRNP3 ZNF365 ATCAY DNAJC6 GRM5 FEZF1
FEZ1 SPTAN1 B3GAT1 SKIDA1 AC069213.4 PNMA8A KBTBD6 TSPAN6 RAB3A ATRNL1 PTPRD ZBTB18 CREG2 ZC2HC1A IL17RD STOX2 ARL17B ZNF518A PLCB1 ZFHX4 PREPL AK5 NREP SORCS1 ZNF462
LRP1B WNK3 VEZT CELF3 WSB1 SYT9 SCN2A NTRK3 COL4A5 C2orf66 UBE3D MAGED4 MYT1L CADM2 MAP1A VXN MYH10 KCNT2 POU3F3 SLIT2 CAMK2A DLG4 ZNF521 ZNF606 TENM4
GALNT17 TLCD5 ASTN1 ANKS1B HECW1 DLG2 ARHGEF9 RIMS3 SLC12A5 DLL1 SYNE2 ENO2 AKT3 SLC1A2 KDM5B TSPYL4 SYT1 ITSN1 NHSL1 FARP1 RAB6B ADGRL2 RFX3 PHYHIP BSN
CORO2B SEPTIN3 SNAP25 GABRA1 KALRN DOCK3 ADAM22 MPDZ FAUP2 ANK2 TIA1 SHISA2 ENAH SDK2 APC KIF5A KHDRBS2 PRRT2 NELL2 NYAP1 ADD2 CDON STOX1 BTBD17 CCDC88A
EPHA6 ATP2B3 PTPRG PRKCG ABI2 PPP2R2C CLCN4 ST8SIA1 NOVA1 PJA1 HCN1 DNM3 SLC6A7 ILDR2 RCN2 SLC8A2 ZIC2 BNIP3P27 CXADR KCNH1 STXBP1 AFF2 TUT4 ZNF532 TET1
WASF1 ADAM23 TMEM200C TAS2R43 ZNF286A KIAA1549 TP53BP1 NCDN JPH4 SYP KIF3C KCNC2 BRSK1 CACNB4 C14orf132 PAFAH1B1 RP11-231E6.3 SYN2 PCDHA11 LIX1 IFT81 KCNQ2 RTN3 FOXG1 ZNF608
CHRM1 MAGED1 NIPSNAP1 FUT9 CHL1 NCAN CLVS2 PRTG TNKS CHD7 PPP1R9A MYEF2 ETNK1 SRGAP3 CDH2 ATP1A3 ATP2B2 NAPB UNC5A RP11-384B12.2 TTC3 TRIM2 ZNF286B MPPED1 PLXNA4
LRRC7 SERPINH1P1 C5orf22 PNMA2 CLIP3 CKB MYO5A TTBK1 CHN1 OLFM1 GREB1L WASF3 PTPRO EFNA5 FRMPD4 NDRG4 SYT11 MAGI1 KCNJ9 GRIN1 MAPK10 SNAP91 APBB1 ARNT2 CTNNA2
SHC3 GRIN2A KIAA1549L ADGRL3 MARCHF6 PCDHGC5 AGPAT4 SULT4A1 ARK2C CNKSR2 PTBP2 ERV3-1 APBA2 NPTXR HPCAL4 ARMH4 SV2B LONRF2 KIF1B RIMKLB MAP2 FGF13 NRXN3 SCN8A
